Gene list: NCI-H810
Species: Homo sapiens
Database: Harmonizome dataset COSMIC Cell Line Gene Mutation Profiles
Description: disease: large cell; neuroendocrine; carcinoma; non-small cell lung cancer (Cell Line Ontology, CLO_0008117)
Set type: cell line
Association: gene-cell line associations by mutation of gene in cell line
Measurement: gene mutation by data aggregation

Genes (831):
ABCA13, ABCA5, ABCA8, ABCA9, ABCC1, ABCD4, ABHD6, ABRA, ACAD11, ACAN, ACD, ACIN1, ACTN4, ACTRT1, ACTRT2, ADAM29, ADAM7, ADAMTS12, ADAMTS19, ADAMTS5, ADAMTS9, ADAMTSL3, ADCK1, ADCY8, ADGB,
ADGRB1, ADGRF2P, ADGRG4, ADGRL4, ADIG, AGL, AGMO, AGRN, AHNAK, AHNAK2, AIMP2, ALDOC, ALG10, ALG6, ALPK2, AMBP, AMMECR1L, AMOTL2, ANGPTL6, ANK3, ANKEF1, ANKRD18B, ANKRD30B, ANKRD36C, ANKRD50,
ANKS1B, ANO5, ANXA10, AOAH, AP4E1, APBA1, APLP2, APOLD1, ARHGAP31, ARHGAP4, ARHGAP42, ARID1A, ASB18, ASB7, ASH1L, ASIC2, ASNS, ASTL, ASTN1, ASTN2, ASXL3, ATF7IP, ATM, ATN1, ATP6V0A1,
ATP6V0D2, ATP7B, ATP9A, ATP9B, ATR, ATRN, AURKC, BCAS1, BCL11A, BCL6, BDH1, BEST3, BMPR1B, BRD8, BRINP2, BRINP3, BSX, BUB1B, CABIN1, CACNA1C, CACNG3, CALHM3, CAMKK1, CAPNS2, CARD11,
CARD14, CASP5, CASZ1, CCDC142, CCKBR, CCN4, CCNL1, CD109, CD163, CD1A, CD1D, CD2AP, CD59, CDH11, CDH22, CDH23, CDH5, CELA1, CELSR3, CENPE, CEP164, CEP290, CFAP44, CFAP65, CFHR4,
CGB1, CGN, CHD3, CHD4, CHIA, CHID1, CLIP2, CLRN1, CMAHP, CMIP, CMKLR2, CMPK2, CNGB3, CNTNAP3, CNTNAP4, COASY, COL10A1, COL11A1, COL15A1, COL20A1, COL22A1, COL24A1, COL25A1, COL3A1, COL4A3,
COLEC12, CPAP, CPED1, CPNE8, CPPED1, CPSF1, CPSF6, CPZ, CRAMP1, CREB3L1, CRIPAK, CRX, CRYBG1, CSAD, CSF1R, CSMD1, CSMD2, CSMD3, CST7, CTAGE9, CTNNA1, CTNNA2, CTSK, CWF19L2, CYP51A1,
DAP3, DAPK1, DCHS2, DDI1, DDR2, DDX12P, DDX17, DDX19B, DEFB116, DEPDC1B, DEUP1, DGCR8, DHX16, DLC1, DLK1, DLX5, DMBT1, DMD, DNAH5, DNAH9, DNMBP, DNPEP, DOK1, DOK4, DOLK,
DPEP2, DPF1, DPY19L3, DSC1, DSC2, DSP, DTX2, DUS4L, DYNC1H1, DYRK4, DZANK1, ECE1, ECM1, EDDM3B, EFCAB6, EIF2AK1, ELMOD1, ELP1, EMILIN2, EMILIN3, EML6, EMP1, EPB41L5, EPHB6, EPPK1,
EPRS1, ERI1, ERICH6B, ERLIN2, ERN2, F2R, FAM110B, FAM114A1, FAM151A, FAM153B, FAM187B, FAM47C, FAM81B, FANCB, FAT3, FBN2, FBXL7, FCRL5, FFAR3, FGD6, FGFR4, FMN2, FOLR2, FOXA2, FOXE1,
FOXR2, FREM1, FREM2, FRG1, FRG1BP, FRMPD3, FRY, GABRA5, GABRQ, GAL3ST3, GANC, GARIN3, GAS2L2, GAS2L3, GH1, GIMAP4, GK2, GLDN, GLI2, GLI3, GLIS1, GLRB, GLYATL1, GNAT3, GOLGA8IP,
GOLIM4, GRHL2, GRHPR, GRIN1, GRIN2C, GSN, GSS, GTF2A2, GTF3C1, GTPBP2, GUCY1A2, H1-3, H2BC8, H3-5, HAVCR1, HELZ2, HERC2, HERC5, HGF, HLA-A, HMCN1, HMGCS2, HNF4G, HPCA, HPSE2,
HS3ST4, HSF4, HSPB7, HTR2C, HYDIN, IGF1R, IGF2, IGHV1OR21-1, IGSF3, IKZF1, IL10RA, IL31RA, ILDR1, INSM1, INSRR, INTS3, INTU, IQSEC1, ITGAD, ITGAL, ITLN1, IYD, JAK3, KALRN, KAT7,
KCNAB1, KCNC3, KCNH8, KCNJ10, KCNK13, KCNQ2, KIAA0586, KIAA1671, KIF13B, KIF1B, KIF3C, KIF4B, KIR3DL3, KIR3DX1, KLF9, KLK10, KLK7, KLRC3, KMT2C, KNL1, KRT71, KRTAP13-2, KRTAP9-9, LAMA2, LAMC3,
LFNG, LGR5, LHCGR, LIFR, LILRA4, LINC00207, LLGL2, LMO7, LNX1, LOXHD1, LRFN1, LRP4, LRRN3, LTBP3, LUZP1, MAGI3, MALT1, MAP1B, MARCHF4, MCAM, MCF2L, ME1, MED12L, MEFV, MEGF11,
MFF, MGAM, MMP8, MPRIP, MRC2, MRGPRX3, MROH7, MRPL21, MRPL44, MRPS9, MS4A10, MTA2, MTCL2, MTFR2, MTMR7, MUC16, MUC17, MUC19, MUC4, MUC5AC, MUC5B, MUC6, MVK, MYBPH, MYCBP2,
MYCBPAP, MYH11, MYH15, MYH2, MYL12A, MYLIP, MYO16, MYO1F, MYOCD, NAB1, NAV3, NBAS, NBEA, NBPF10, NCOA2, NCSTN, NEK11, NEK5, NEMF, NFASC, NFE2L3, NFIL3, NID1, NLRC5, NLRP10,
NLRP3, NLRP5, NLRP7, NLRX1, NMBR, NMD3, NME7, NOS1, NOX3, NPBWR2, NPEPL1, NPHP4, NPM2, NR1H4, NRDC, NRXN1, NSD3, NSUN4, NT5C1A, NTM, NTRK3, NUP188, NUTM2F, NWD2, OBSCN,
OCA2, OCLN, OLFM3, OR10J3, OR10K1, OR14A16, OR14I1, OR1E2, OR1J4, OR1Q1, OR2AG1, OR2B11, OR2M5, OR2M7, OR4C46, OR4M2, OR52A5, OR52I2, OR52K1, OR52K2, OR5AS1, OR5L2, OR5T1, OR6B1, OR6P1,
OR6Q1, OR7A17, OR7G3, OR8B3, OR8H2, OR8J3, OS9, OSBPL9, OTOG, OTOGL, OTOP1, PANK4, PAPLN, PAPPA, PASD1, PCDH11Y, PCDH7, PCDHA11, PCDHA12, PCDHA2, PCDHA5, PCDHA7, PCDHB5, PCDHB7, PCDHB8,
PCDHGA1, PCDHGA3, PCDHGA4, PCDHGA5, PCDHGC3, PCK1, PCK2, PCSK9, PDCL2, PDLIM5, PEG3, PEX16, PFKL, PGBD4, PGLYRP2, PGLYRP3, PGM1, PHACTR2, PHIP, PHYHIP, PIEZO2, PKD1L1, PKD2, PKHD1, PLA2G4F,
PLCB1, PLCH2, PLEKHA7, PLEKHB2, PLIN4, PLSCR2, PLXNA1, PLXNA3, PLXNB3, PMCH, PMFBP1, PNMA2, PNPLA8, POLR3B, POP1, POTEB, POTEC, POTEE, POTEJ, POU5F2, PPFIBP1, PPIG, PPP1R12B, PPP1R26, PPP4R4,
PRADC1, PRAMEF1, PRAMEF20, PRDM10, PRDM9, PRG4, PRIMA1, PRPF38A, PRR14, PRR25, PRRC2B, PRSS1, PRSS2, PRTFDC1, PRUNE2, PSG3, PSG9, PTGIS, PTPN3, PTPRD, PTPRF, PTPRM, PTPRN2, PUS7, PUS7L,
PXDNL, QTMAN, R3HCC1L, RAB11FIP1, RAB19, RAB3GAP1, RABEP2, RADIL, RAG1, RAP1GDS1, RASAL2, RASGRP3, RBM19, RBP3, RCN2, RDH5, RELN, RFPL4A, RFWD3, RFX3, RGS6, RHOD, RIMBP2, RIMS2, RIMS3,
RIPK1, RNASE12, RNASE3, RNF111, RNF5, ROR2, RP1L1, RPTN, RTL1, RTTN, RUNX1T1, RYR3, SACS, SAMD9L, SARDH, SBK1, SBNO1, SCAF1, SCN2A, SCN8A, SEC14L5, SELPLG, SEMA5B, SEMA6D, SEMG2,
SEPTIN14, SEPTIN8, SERPINA3, SERPINA6, SERPINB11, SETBP1, SETD1A, SFTPB, SFTPC, SGCB, SH3KBP1, SIGLEC16, SLC10A2, SLC17A4, SLC1A7, SLC24A3, SLC25A24, SLC25A30, SLC30A7, SLC35G5, SLC38A12, SLC39A12, SLC39A3, SLC6A15, SLC6A18,
SLC9A1, SLC9C2, SLCO1A2, SLCO1B1, SMARCA4, SNTG1, SNX13, SNX8, SPATA31D1, SPATA31D4, SPATA9, SPDYE6, SPEF2, SPHKAP, SPO11, SPPL2C, SPRR1A, SPRR1B, SPTA1, SPTAN1, SREBF2, SRP19, SRSF10, SSR3, ST6GALNAC2,
ST6GALNAC3, STAMBP, STARD5, STEAP4, STK11, STK11IP, STK3, STMN4, STYXL2, SULT1A1, SULT2A1, SUZ12, SVOP, SYCE1L, SYNC, SYNDIG1, SYNE3, SYNGAP1, SYT10, SYT16, SYT2, SYT4, SYTL5, TAC1, TACC2,
TAGLN, TAX1BP1, TBC1D12, TBCD, TBL2, TBX21, TCEAL5, TCF3, TECPR1, TEN1, TEX14, TF, TFPI2, TGIF2LY, TGM2, THRAP3, THSD4, THSD7B, TIGIT, TLR5, TM6SF2, TMC7, TMEM130, TMEM132C, TMEM207,
TMPRSS4, TMPRSS5, TMSB15A, TNC, TNFRSF8, TNNI3, TNNT1, TNR, TNRC6A, TNS4, TOGARAM1, TONSL, TOP2A, TP53, TPO, TPX2, TRADD, TRIM49, TRIM49C, TRIM68, TRIT1, TRPM1, TRPM3, TSHZ3, TSPAN10,
TSSK3, TTC7B, TTI1, TUT4, TXNDC8, UBN2, UBR1, UBR5, UIMC1, UNC5A, UNC5D, USP10, USP15, USP24, VCPIP1, VEZT, VIPAS39, VPS11, VPS13B, VPS54, VRTN, VWA3B, VWA8, VWF, WASHC5,
WDFY3, WDFY4, WDR3, WDR49, WDR62, WDR87, WDR89, WNK1, WSCD2, XPNPEP3, XPO6, XRN1, YEATS2, YIF1B, ZAP70, ZBTB40, ZBTB49, ZC3H14, ZDBF2, ZDHHC8, ZFHX4, ZFP2, ZFYVE26, ZFYVE28, ZIC4,
ZIM2, ZNF101, ZNF106, ZNF114, ZNF18, ZNF251, ZNF302, ZNF331, ZNF407, ZNF423, ZNF45, ZNF462, ZNF479, ZNF492, ZNF521, ZNF525, ZNF541, ZNF569, ZNF658, ZNF705G, ZNF710, ZNF717, ZNF724, ZNF729, ZNF781,
ZNF804B, ZNF814, ZNF831, ZNF84, ZNF841, ZSWIM3
